Transcription factor: Rbmx (RNA binding motif protein, X chromosome)
Species: Mus musculus
Database: TFLink, small- and large-scale evidence

Targets (1):
Jund
